Pathway: Ubiquinone biosynthesis (UBIQS)
Species: Drosophila melanogaster
Database: FlyBase metabolic pathways
Identifier: FBgg0002127
Parent terms: subgroup of Cofactors, carriers and vitamin metabolism (COCAVIT)

Members (14):
- CG17221 (uncharacterized protein)
- CG9410 (uncharacterized protein)
- Coq2 (Coenzyme Q biosynthesis protein 2)
- Coq3 (Coenzyme Q3)
- Coq4 (Coenzyme Q4)
- Coq5 (Coenzyme Q5)
- Coq6 (Coenzyme Q6)
- Coq7 (Coenzyme Q7)
- Coq8 (Coenzyme Q8)
- Coq9 (Coenzyme Q9)
- dare (defective in the avoidance of repellents)
- Fdx1 (Ferredoxin 1)
- Pdss2 (Decaprenyl diphosphate synthase subunit 2)
- qless (qless)
